CCL25 (Homo sapiens): relations recorded in MSigDB transcription factor motif sets

CCL25 has its expression controlled by HNF1A; LEF1; PAX4.